GO term: leading strand elongation
Species: Schizosaccharomyces pombe
Database: Gene Ontology annotations
Description: The process in which an existing DNA strand is extended continuously in a 5' to 3' direction by activities including the addition of nucleotides to the 3' end of the strand, complementary to an existing template, as part of DNA replication. Leading strand elongation proceeds in the same direction as the replication fork.
Identifier: GO:0006272
Parent terms: is a DNA strand elongation involved in DNA replication
Child terms with annotated genes: mitotic DNA replication leading strand elongation (8)
Aspect: biological process
Evidence codes: IBA biological aspect of ancestor

Genes annotated directly: involved in, IBA (4):
- dpb4 (DNA polymerase epsilon subunit Dpb4)
- pol1 (DNA-directed DNA polymerase alpha catalytic subunit POL1)
- cdc20 (DNA polymerase epsilon catalytic subunit Cdc20)
- pcn1 (DNA polymerase delta processivity factor)

Further genes annotated to more specific terms (6):
- rfc2 (DNA replication factor C complex subunit Rfc2)
- cdc27 (DNA polymerase delta subunit Cdc27)
- rfc1 (DNA replication factor C complex subunit Rfc1)
- cdc1 (DNA-directed DNA polymerase delta subunit Cdc1)
- rfc4 (DNA replication factor C complex subunit Rfc4)
- rfc3 (DNA replication factor C complex subunit Rfc3)
